Relations of Homo sapiens FBXO44 in curated interaction databases, through Pathway Commons

FBXO44 interacts with A2ML1 (BioGRID) [PMID 33961781]; ACVR1 (BIND) [PMID 15761153]; BARD1 (BioGRID) [PMID 23086937]; BLOC1S1 (IntAct/BioGRID) [PMID 32296183]; BMPR1B (BIND) [PMID 15761153]; BORCS6 (IntAct/BioGRID) [PMID 25416956, 32296183]; BRCA1 (BioGRID) [PMID 23086937]; CALML3 (BioGRID) [PMID 33961781]; CDK13 (IntAct/BioGRID) [PMID 26186194, 28514442, 33961781]; CHD4 (BioGRID) [PMID 33357448]; COPS5 (IntAct/BioGRID) [PMID 21145461]; COPS6 (IntAct/BioGRID) [PMID 19615732, 21145461]; CUL1 (IntAct/BioGRID) [PMID 17215248, 18203720, 21145461, 21640084, 25970626, 26186194 and 3 more]; CUL4A (BioGRID) [PMID 32235678]; CUL4B (BioGRID) [PMID 25970626, 33357448]; DDB1 (BioGRID) [PMID 25970626, 33357448]; DDX21 (IntAct/BioGRID) [PMID 30021884]; ECPAS (BioGRID) [PMID 20682791]; ERCC8 (BioGRID) [PMID 33961781]; GATAD2A (BioGRID) [PMID 33357448]; GATAD2B (BioGRID) [PMID 33357448]; H3C1 (BioGRID) [PMID 33357448]; H3C10 (BioGRID) [PMID 33357448]; H3C11 (BioGRID) [PMID 33357448]; H3C12 (BioGRID) [PMID 33357448].
FBXO44 interacts with H3C2 (BioGRID) [PMID 33357448]; H3C3 (BioGRID) [PMID 33357448]; H3C4 (BioGRID) [PMID 33357448]; H3C6 (BioGRID) [PMID 33357448]; H3C7 (BioGRID) [PMID 33357448]; H3C8 (BioGRID) [PMID 33357448]; HSF2BP (IntAct/BioGRID) [PMID 32296183]; ISY1 (IntAct/BioGRID) [PMID 32296183]; KCNJ5-AS1 (IntAct/BioGRID) [PMID 32296183]; MEOX2 (BioGRID) [PMID 32296183]; PHLDA3 (BioGRID) [PMID 33961781]; PRDM5 (IntAct/BioGRID) [PMID 32296183]; PRNP (IntAct/BioGRID) [PMID 29791485]; RBX1 (BioGRID) [PMID 18203720, 21640084]; RGS2 (BioGRID) [PMID 25970626, 33008920]; S100A7 (BioGRID) [PMID 33961781]; SERPINB3 (BioGRID) [PMID 33961781]; SERPINB4 (BioGRID) [PMID 33961781]; SERTAD3 (IntAct/BioGRID) [PMID 25416956]; SKP1 (IntAct/BioGRID/HPRD) [PMID 10531035, 17215248, 18203720, 19159283, 20057081, 21640084 and 8 more]; SMAD1 (BIND) [PMID 15761153]; SMURF1 (BIND) [PMID 15761153]; SPA17 (IntAct/BioGRID) [PMID 26186194, 28514442, 33961781]; SPG21 (IntAct/BioGRID) [PMID 32296183]; SUV39H1 (BioGRID) [PMID 33357448].
FBXO44 interacts with TGFBR1 (BIND) [PMID 15761153]; UBC (BioGRID) [PMID 23314748].
FBXO44 is in a complex with CUL1 (IntAct/CORUM) [PMID 14681455, 15520277, 18203720, 33008920, 34445249]; RBX1 (IntAct/CORUM) [PMID 14681455, 15520277, 18203720, 33008920, 34445249]; SKP1 (IntAct/CORUM) [PMID 14681455, 15520277, 18203720, 33008920, 34445249].